Organism: Homo sapiens
Source: MSigDB 2026.2.Hs, GO biological process

Members (109):
- AHCYL1 (adenosylhomocysteinase like 1)
- ANGEL1 (angel homolog 1)
- ANGEL2 (angel homolog 2)
- BARD1 (BRCA1 associated RING domain 1)
- CCNB1 (cyclin B1)
- CDC73 (cell division cycle 73)
- CDK9 (cyclin dependent kinase 9)
- CLP1 (cleavage factor polyribonucleotide kinase subunit 1)
- CPEB1 (cytoplasmic polyadenylation element binding protein 1)
- CPSF1 (cleavage and polyadenylation specific factor 1)
- CPSF2 (cleavage and polyadenylation specific factor 2)
- CPSF3 (cleavage and polyadenylation specific factor 3)
- CPSF4 (cleavage and polyadenylation specific factor 4)
- CPSF4L (cleavage and polyadenylation specific factor 4 like)
- CPSF6 (cleavage and polyadenylation specific factor 6)
- CPSF7 (cleavage and polyadenylation specific factor 7)
- CSTF1 (cleavage stimulation factor subunit 1)
- CSTF2 (cleavage stimulation factor subunit 2)
- CSTF2T (cleavage stimulation factor subunit 2 tau variant)
- CSTF3 (cleavage stimulation factor subunit 3)
- DHX36 (DEAH-box helicase 36)
- DKC1 (dyskerin pseudouridine synthase 1)
- ELAC1 (elaC ribonuclease Z 1)
- ELAC2 (elaC ribonuclease Z 2)
- ERI1 (exoribonuclease 1)
- ERI2 (ERI1 exoribonuclease family member 2)
- ERI3 (ERI1 exoribonuclease family member 3)
- EXOSC1 (exosome component 1)
- EXOSC10 (exosome component 10)
- EXOSC2 (exosome component 2)
- EXOSC3 (exosome component 3)
- EXOSC4 (exosome component 4)
- EXOSC5 (exosome component 5)
- EXOSC6 (exosome component 6)
- EXOSC7 (exosome component 7)
- EXOSC8 (exosome component 8)
- EXOSC9 (exosome component 9)
- FBL (fibrillarin rRNA 2'-O-methyltransferase)
- FBLL1 (fibrillarin like rRNA 2'-O-methyltransferase 1)
- FIP1L1 (factor interacting with PAPOLA and CPSF1)
- HSD17B10 (hydroxysteroid 17-beta dehydrogenase 10)
- INTS1 (integrator complex subunit 1)
- INTS11 (integrator complex subunit 11)
- INTS12 (integrator complex subunit 12)
- INTS14 (integrator complex subunit 14)
- INTS2 (integrator complex subunit 2)
- INTS4 (integrator complex subunit 4)
- INTS5 (integrator complex subunit 5)
- INTS6 (integrator complex subunit 6)
- INTS6L (integrator complex subunit 6 like)
- INTS7 (integrator complex subunit 7)
- INTS8 (integrator complex subunit 8)
- INTS9 (integrator complex subunit 9)
- LARP7 (La ribonucleoprotein 7, transcriptional regulator)
- LEO1 (LEO1 component of Paf1/RNA polymerase II complex)
- LIN28A (lin-28 RNA binding posttranscriptional regulator A)
- LIN28B (lin-28 RNA binding posttranscriptional regulator B)
- LSM10 (LSM10, U7 small nuclear RNA associated)
- LSM11 (LSM11, U7 small nuclear RNA associated)
- MBLAC1 (metallo-beta-lactamase domain containing 1)
- MTPAP (mitochondrial poly(A) polymerase)
- NCBP1 (nuclear cap binding protein subunit 1)
- NCBP2 (nuclear cap binding protein subunit 2)
- NUDT21 (nudix hydrolase 21)
- PAF1 (PAF1 component of Paf1/RNA polymerase II complex)
- PAPOLA (poly(A) polymerase alpha)
- PAPOLB (poly(A) polymerase beta)
- PAPOLG (poly(A) polymerase gamma)
- PARN (poly(A)-specific ribonuclease)
- PCF11 (PCF11 cleavage and polyadenylation factor subunit)
- PNLDC1 (PARN like ribonuclease domain containing exonuclease 1)
- PNPT1 (polyribonucleotide nucleotidyltransferase 1)
- PTCD1 (pentatricopeptide repeat domain 1)
- RBBP6 (RB binding protein 6, ubiquitin ligase)
- REXO1 (RNA exonuclease 1 homolog)
- REXO1L1P (REXO1 like 1, pseudogene)
- REXO5 (RNA exonuclease 5)
- RPRD1A (regulation of nuclear pre-mRNA domain containing 1A)
- RPRD1B (regulation of nuclear pre-mRNA domain containing 1B)
- RPRD2 (regulation of nuclear pre-mRNA domain containing 2)
- RPS21 (ribosomal protein S21)
- SAGE1 (sarcoma antigen 1)
- SAGE2P (sarcoma antigen 2, pseudogene)
- SLBP (stem-loop histone mRNA binding protein)
- SSB (small RNA binding exonuclease protection factor La)
- SSU72 (SSU72 homolog, RNA polymerase II CTD phosphatase)
- SSU72L1 (SSU72 like 1)
- SSU72L2 (SSU72 like 2)
- SSU72L3 (SSU72 like 3)
- SSU72L4 (SSU72 like 4)
- SSU72L5 (SSU72 like 5)
- SSU72L6 (SSU72 like 6)
- SUPV3L1 (Suv3 like RNA helicase)
- SYMPK (symplekin scaffold protein)
- TENT2 (terminal nucleotidyltransferase 2)
- TENT4A (terminal nucleotidyltransferase 4A)
- TENT4B (terminal nucleotidyltransferase 4B)
- TOE1 (target of EGR1, exonuclease)
- TRMT10C (tRNA methyltransferase 10C, mitochondrial RNase P subunit)
- TRNT1 (tRNA nucleotidyl transferase 1)
- TUT1 (terminal uridylyl transferase 1, U6 snRNA-specific)
- TUT4 (terminal uridylyl transferase 4)
- TUT7 (terminal uridylyl transferase 7)
- USB1 (U6 snRNA biogenesis phosphodiesterase 1)
- WDR33 (WD repeat domain 33)
- XRN2 (5'-3' exoribonuclease 2)
- ZCCHC8 (zinc finger CCHC-type containing 8)
- ZFP36L1 (ZFP36 like 1 zinc finger CCCH-type)
- ZNF473 (zinc finger protein 473)

Gene set: GOBP_RNA_3_END_PROCESSING
RNA 3'-end processing
Exact source: GO:0031123
